Leishmania Infection R-HSA-9658195
Homo sapiens, Enrichr library Reactome 2022

Set type: genes taking part in a curated pathway
Resource: https://reactome.org/download-data

Genes (247):
MYH2 FZD7 GNAI2 GNAT3 ADORA2B ADCY2 MAPK1 MYO9B GLP1R GRB2 AHCYL1 CRK ADM2 FURIN IL1A TAAR1 IL10 CTSG GPR176 LYN BTK GIPR MYO1E NCK1 FCGR2A
P2RX7 WIPF3 RNASE1 NCKIPSD WASL ADCY5 CALM1 CALCR NFKB2 ADAM17 ADM ACTR2 HTR4 HSP90AB1 NPS NCKAP1 PTRH2 DRD1 GNG5 C3 MC4R LHCGR ABI1 RELA HCK
PTH2R VIPR2 GNGT1 ARPC4-TTLL3 MC5R PYCARD PRKACB PRKAR2A MAPK14 PRKAR1A PRKCA MEFV SCT ITPR3 ADRB3 GPBAR1 HMOX1 PTGER2 TSHR TAAR6 TXN2 CD163 WASF3 PRKAR2B TAAR8
GNB1 GNAZ VAV1 PRKACG ADCY1 GPR84 MYH9 TSHB RAMP1 GNAI1 RLN3 GNG4 BAIAP2 PLCG1 GCG TAAR5 BRK1 GNB4 CRHR2 PTH2 GPR20 RHBDF2 DPEP3 CREB1 GNB5
CYFIP1 GHRH DVL2 PLCG2 GGT5 VAV3 SYK VAV2 ADCYAP1 NPSR1 PTGIR NT5E ADCY4 ACTG1 PLK2 FSHB IL18 GPR27 NLRP3 IGLL5 ELMO1 DOCK1 NCKAP1L GNG8 ADRB2
DPEP2 GNG13 AVPR2 GNAS CPAMD8 WIPF1 ARPC5 GPR150 PTGER4 RXFP2 NOXA1 GNG2 CHGA CDC42 CYSLTR2 GNG10 DPEP1 CYBA RAMP2 GNG7 WASF2 P2RX4 FSHR ARPC1A IAPP
SCTR HTR7 CALCA FGR PTHLH TARP PRKAR1B PSTPIP1 GPHB5 MC2R DVL3 GPR39 CALCRL NOX1 GLP2R C1QTNF1 ACTR3 HTR6 ADCY7 ARPC1B CRH ABI2 CD247 DRD5 INSL3
FCGR1A YES1 PRKX ENTPD5 ELMO2 TXNIP ADORA2A GPR15 PTH1R LOC124905743 ADRB1 WIPF2 GNAI3 NFKB1 RXFP1 IL6 LHB ITPR2 HRH2 ADCYAP1R1 GPR32 POMC POTEF ENTPD1 RAMP3
PTGDR GPR83 TAAR9 GSDMD ARPC3 NOXO1 WAS CALCB C3AR1 SUGT1 WNT5A JUN GPHA2 GGT1 ADCY9 CRHR1 WASF1 GNG3 ITPR1 VIPR1 ADCY8 MC1R MAPK8 MYO5A GNB2
ARPC2 MYO10 ADCY6 FYN GHRHR CYSLTR1 SRC RLN2 GNG11 GPR25 CYFIP2 CASP1 GNB3 MC3R PPAN-P2RY11 IL1B MAPK3 PTK2 GPR45 GNGT2 ABL1 GNG12
